Organism: Mus musculus
Source: Enrichr library Allen Brain Atlas
Set type: genes expressed above or below the brain average in a brain structure
Resource: http://www.brain-map.org/

Up-regulated or higher (301):
Abca4, Abcb7, Acaa2, Acadsb, Ace, Ccr9, Acot12, Adam17, Adam29, Adamts1, Adat2, Adcy10, Adcy7, Adrb2, Aga, Agmo, Agpat2, Alkbh3, Alpk1, Arpc1b, Atad2b, Barhl1, Bcl2a1a, Bdh2, Bgn,
Bpifb4, Bst1, C10ORF11, C11ORF84, C15ORF40, C16ORF46, C1ORF228, C21ORF62, C2ORF73, C3ar1, C6ORF165, C8ORF82, C9ORF9, Cad, Ca3, Casp9, Casq1, Ccdc13, Ccdc54, Ccl4, Ccnd3, Ccno, Cd74, Cep70, Cfap65,
Cfb, Chchd6, Chlsn, Cideb, Clec12a, Clec4n, Clhc1, Clnk, Cnot2, Ccr4, Commd8, Coro2a, Creb5, Crtap, CYP2C8, CYP4F22, Cytip, DAZ2, Dcaf4, Ddx3y, Dhx40, Dnajb9, Dnajc19, Dnajc3, Dppa5a,
Dpy19l4, Dsg1a, Dsg3, Dtymk, Eda2r, Ednra, Efemp1, Efemp2, Efs, Elk4, Emp1, Eng, Entr1, Epas1, Ephx1, Ercc3, Etv2, Fabp4, Fam110c, Fam111a, Fam161a, Fam180a, Fcgrt, Ffar2, Fmo5,
Folr1, Foxd1, Frem1, Frmpd1, Fst, Fzd2, Gimap8, Gja4, Gjb3, Gosr1, Gpr119, Guca1a, Hars2, Hax1, Heca, Heph, Hnf4a, Hoxa9, Hoxd8, Hpdl, Ifitm3, Igfbp3, Igsf6, Il10ra, Il13ra2,
Il1r1, Il21, Il6, Inhbe, Ino80c, Ints2, Iqub, Irf1, Itih2, Kank2, Kdelr2, Klhl21, Klrd1, Kptn, Lad1, Lamb2, Ldaf1, Lif, Lmx1b, LOC81691, Lpar3, Lrp5, Lrrc52, Lrtm1, Lypd3,
Lypd6b, Lyz1, Mapk1ip1l, Marchf3, Mcat, Med1, Mettl4, Mgp, Miga1, Mitd1, Mmp28, Mmut, Mob1b, Morc4, Mrc2, Mrpl1, Mrpl18, Mrrf, Mms19, Ms4a3, Msh4, Msr1, Msx1, Mthfd1l, Mxd3,
Mxra8, Myo1c, Myo1h, Ncr1, Ndp, Nek2, Nell1, Nkg7, Nme3, Nrm, Nrtn, OR11L1, Or1n2, Or2t1, Or51s1, Or9q1, Osbpl1a, Otx2, Parp16, Pate2, Pcdhb5, Pcolce, Pemt, Pigl, Pigp,
Pigv, Pipox, Plaat5, Plin4, Plxnc1, Pole2, Pomc, Ppfibp2, Prdm9, Pkd2, Prkd3, Prps1l1, Prrx1, Prss33, Prss58, Rad1, Rasip1, Reg3a, Rin3, Rnf138, Rnf185, Robo4, Rps27l, Rtel1, Runx3,
SAA2-SAA4, Sds, Scamp4, Scarf1, Sec61g, Sema3b, Serpinb13, Serpini2, Sfrp1, Sfrp4, Siglec1, Skap1, Slc2a2, Nat2, Slc4a5, Slmap, Smad5, Smyd4, Snx22, Snx8, Sod3, Sostdc1, Spag6, Sspo, Steap1,
Steap4, Stil, Stk4, Stx18, Sumo3, Svep1, Taf5, Tax1bp3, Tbata, Tbc1d16, Tbc1d9, Tcf21, Tcp11x2, Tekt4, Tgfb1, Tgm5, Thbd, Timm17a, Tktl1, Tlr1, Tlx1, Tmc1, Tmem101, TMEM110-MUSTN1, Tmem181a,
Tmem237, Tmem239, Tmem54, Tnfsf13, Traf3ip2, Triobp, Trpv4, Tspo, Tssk3, Uaca, Ube2v1, Upp1, Vamp8, Vwa1, Wdhd1, Wfdc2, Wls, Zfp28, Zfp488, Zfp580, Zfp64, ZNF502, ZNF595, ZNF658, ZNF764,
Zswim3

Down-regulated or lower (300):
Myef2, Glyr1, Eif4g3, Gprasp1, Aimp1, Sympk, Ip6k1, Slc25a23, Dohh, Rab3gap2, Eif3h, Donson, Ttc14, Necap1, Prrc2b, Il1rapl1, Tbc1d9b, Actl6b, Smu1, Celf4, Spock3, Med12l, Rgs9bp, Actr1b, Eid1,
Dcun1d5, Spag9, Trp53bp1, C14ORF119, Igsf8, Cacna2d3, Cacnb2, Hprt1, Zmiz2, Astn1, Rere, Mttp, Wasf1, Cdipt, Pcdh20, Pik3c3, Map4k4, Garnl3, Des, Tmem79, C4ORF46, Nub1, Rnf10, Rph3a, ZNF780A,
Gap43, Mdh1, Kpnb1, Ipo4, Flna, Vcp, Bzw1, Phactr3, Clcn3, Nsg1, Atp5f1d, Snurf, Noxa1, Nlgn1, Sv2a, Sos1, Fga, Eprs1, Rasgef1a, Polr3b, Trub2, Slc2a13, Grid1, Pja1, Pdpk1,
Snx13, Kif23, Uba2, Stt3b, P4htm, Magee1, Mdh2, Atxn7, Tbpl2, Vgf, Dhx36, Arl4c, Tlcd3b, Matk, Scn2a, Pdp1, Fry, Syn2, Imp3, Sephs1, Lrp11, Eef1a2, C3ORF14, Prkacb, Csmd3,
Pfkp, Sub1, Flot2, Urm1, Cdk5, Nudcd1, Usp9x, Sez6l, Ypel2, Gpr160, Clcnkb, Ldb1, Man1b1, ZNF3, Pex6, Snapin, Ncaph2, Cct7, Pim2, Begain, Cnpy3, Xiap, Taf4, Snrpn, Atp13a2,
C1ORF210, Ube2c, Mtmr7, Plxna3, Nphp3, Plekhb2, Ascl1, Srsf3, Zfp512b, Prop1, Marchf6, Lyrm4, Cand1, Syngr1, Helz, Camk2b, Ptdss1, Chuk, Aatf, Unc80, Disp2, Shc3, Reep2, Pacsin1, Aldoa,
Cdadc1, Kbtbd4, Tubb3, Upf3a, Pdxk, Tcf20, Gata1, Med19, Man2c1, Fam50a, Smarca1, Bloc1s2, Rpl31, Rab2a, Dnajc6, Ipo9, Mfn2, Abr, Ppp2r5d, Sim2, Utp18, Fyb1, Tmod3, Cacna1e, Sf3a3,
Bin1, Vapa, Npdc1, C19ORF66, Rgma, Elp3, Fam120c, Tub, Chd5, Zeb1, Sh3pxd2b, Umps, Uhmk1, Zfp366, Ttyh3, Synj2bp, Snx3, Cbln2, Gpr171, Plcd3, Dync1li2, Birc6, Thoc5, Morf4l1, Mdga1,
Peg3, Dhx9, Stox1, Smarcal1, Zfp445, Dynlrb1, Zdhhc17, Hnrnpab, Celsr3, Pcsk7, Uchl3, Add2, Hirip3, Ptprs, Ca8, Ilf3, Lhfpl4, Nfrkb, Mdp1, Cnnm1, Hsp90aa1, Cops6, Mtmr4, Maged1, Wac,
Vamp5, Mrgpre, Nr1i2, Serbp1, Acsl5, Atf4, Morf4l2, Akap11, Fut7, Bex1, Hap1, C6ORF222, Klhl11, Usp29, Slc9a6, Prok2, Nicn1, Gnao1, Rab3gap1, Uqcrfs1, Ppp1r13b, Ppcdc, Smap2, Phf12, Ppp1r1a,
Prkar1b, Nlgn3, Adcyap1r1, Haus2, Zcchc18, Ylpm1, Or4q3, Eif3d, Srp14, Lmod3, Pld3, Rps2, ZNF286A, Scn2b, LOC728392, Ttc1, Idh3g, Tcea2, Rgs7, Bmf, Mpst, Sdf4, Rap1gap, Tspan11, Prkar1a,
Olfm2, Rpl17, Flywch1, Ap3b2, Usp22, Lnpep, Madd, Nxph1, Klhdc9, Cdh24, Grb2, Gnl3l, Nipal3, Stmn2, Prelid1, Ank3, E2f3, Trim44, Pitx1, Cend1, Spock2, Pabpn1, Dym, Cfdp1, Pja2

Set: r7 part of the posteroventral cochlear nucleus
